Receptor tyrosine kinases
Homo sapiens, HGNC gene groups

Receptor tyrosine kinases (RTKs), a family of cell-surface receptors, which transduce signals to polypeptide and protein hormones, cytokines and growth factors are key regulators of critical cellular processes, such as proliferation and differentiation, cell survival and metabolism, cell migration and cell cycle control. In the human genome, 58 RTKs have been identified, which fall into 20 families.  All RTKs display an extracellular ligand binding domain, a single transmembrane helix, a cytoplasmic region containing the protein tyrosine kinase activity (occasionally split into two domains by an insertion, termed the kinase insertion), with juxta-membrane and C-terminal regulatory regions. Agonist binding to the extracellular domain evokes dimerization, and sometimes oligomerization, of RTKs (a small subset of RTKs forms multimers even in the absence of activating ligand). This leads to autophosphorylation in the tyrosine kinase domain in a trans orientation, serving as a site of assembly of protein complexes and stimulation of multiple signal transduction pathways, including phospholipase C-γ, mitogen-activated protein kinases and phosphatidylinositol 3-kinase.

Identifier: HGNC group 321
Parent terms: subgroup of Receptor kinases
Child terms with annotated genes: EPH receptors (EPH) (14); Erb-b2 receptor tyrosine kinases (ERBB) (4); Insulin receptor family (3)

Members (37):
STYK1, FGFR3, AXL, FLT1, FLT3, LMTK1, LMTK2, FGFR4, RET, TYRO3, RYK, KDR, LTK, ROS1, TIE1, NTRK2, NTRK3, PTK7, CSF1R, NTRK1, LMTK3, MST1R, ROR2, PDGFRA, FGFR2,
DDR2, FLT4, FGFR1, ROR1, MUSK, MET, ALK, PDGFRB, DDR1, MERTK, KIT, TEK

Further genes annotated to more specific terms (21):
- EPHA3 (EPH receptor A3)
- EPHA10 (EPH receptor A10)
- EPHA2 (EPH receptor A2)
- EPHB3 (EPH receptor B3)
- EPHA7 (EPH receptor A7)
- EPHA4 (EPH receptor A4)
- EGFR (epidermal growth factor receptor)
- EPHB2 (EPH receptor B2)
- INSRR (insulin receptor related receptor)
- IGF1R (insulin like growth factor 1 receptor)
- INSR (insulin receptor)
- ERBB3 (erb-b2 receptor tyrosine kinase 3)
- EPHB4 (EPH receptor B4)
- EPHA6 (EPH receptor A6)
- EPHB6 (EPH receptor B6)
- EPHA5 (EPH receptor A5)
- EPHA8 (EPH receptor A8)
- EPHA1 (EPH receptor A1)
- ERBB4 (erb-b2 receptor tyrosine kinase 4)
- ERBB2 (erb-b2 receptor tyrosine kinase 2)
- EPHB1 (EPH receptor B1)
